Organism: Xenopus tropicalis
Source: Gene Ontology annotations
Aspect: biological process
Evidence codes: IBA biological aspect of ancestor

Genes annotated directly (1):
- mep1a (meprin A subunit alpha): involved in, IBA

Further genes annotated to more specific terms (13):
- ren (renin)
- ace (angiotensin I converting enzyme)
- corin (corin, serine peptidase)
- enpep (glutamyl aminopeptidase)
- ace2 (angiotensin converting enzyme 2)
- pcsk6 (proprotein convertase subtilisin/kexin type 6)
- pcsk2 (proprotein convertase subtilisin/kexin type 2)
- ece1 (endothelin converting enzyme 1)
- furin (furin, paired basic amino acid cleaving enzyme)
- anpep (alanyl aminopeptidase, membrane)
- pcsk5 (proprotein convertase subtilisin/kexin type 5)
- pcsk4 (proprotein convertase subtilisin/kexin type 4)
- pcsk1 (proprotein convertase subtilisin/kexin type 1)

GO term: signaling receptor ligand precursor processing
The cleavage of a peptide bond in a precursor form of a signaling receptor ligand, resulting in the mature (active) form of the ligand.
Identifier: GO:0140448
Parent terms: is a protein processing
Child terms with annotated genes: peptide hormone processing (13)
